# USF2 (part 4 of 4)

Organism: Homo sapiens
Source: Harmonizome dataset ENCODE Transcription Factor Targets
Set type: transcription factor
Association: target gene-transcription factor associations by binding of transcription factor near transcription start site of gene
Measurement: transcription factor DNA-binding by ChIP-seq

upstream transcription factor 2, c-fos interacting. This gene encodes a member of the basic helix-loop-helix leucine zipper family, and can function as a cellular transcription factor. The encoded protein can activate transcription through pyrimidine-rich initiator (Inr) elements and E-box motifs. Two transcript variants encoding distinct isoforms have been identified for this gene. [provided by RefSeq, Jul 2008] (NCBI Entrez Gene Database, 7392)

Genes, continued:
NCOA5, NRN1L, PLEKHA1, DUSP14, GNL3, NCF2, RPAIN, FIBIN, VMA22, POLA2, NUP188, HOXA1, NUP37, LOC643406, PELO, ARHGAP9, SELENOW, EHMT2, PPP2R3A, RALGAPA2, ARID5B, ADGRV1, JOSD1, MIR645, NIPA1,
MTO1, CCP110, IFT88, PRKAR1A, CTNNAL1, PREX2, PADI3, ANO6, CEP131, DHX32, GABPA, MOCS1, PBRM1, RSPRY1, NOP14, MBOAT1, CNTNAP2, MTM1, PIK3CD, BARHL1, APEX2, ADAMTS6, GIMAP6, LINC00652, MIR4274,
QRFP, GDF5, MACROH2A1, CMTM3, KLHL5, CUL3, RAB39A, AMN1, RIMS3, SCFD2, MCM5, PPP2R5B, ANKRD52, PACRG, IMPA1, PPP6C, PBX3, FBL, GYG1, EEPD1, NELFA, PFDN1, SCNN1D, HROB, CST9,
CLDN9, ABCD1, MYD88, PAIP2B, LOC730668, PBX1, ABCB4, RMDN1, SLX9, SPMIP3, DDX55, RUBCNL, BCAS1, LOC100506207, RAD50, HSPA5, SCAF1, MPZL2, DLL1, MIR4322, KCNQ2, MAP3K13, GRN, AARS1, MTFR2,
ADNP, BPIFB2, CCNQ, CCNT1, MAGOH, ASB3, PCDHA12, NAA50, CAPN11, ECE1, MAGIX, ANKLE1, ASB9P1, PASK, LRRC8C-DT, IL4, HS3ST1, MINDY4, SETD4, IL23A, MIR4289, DYNC1H1, MIR1293, CDC6, SIRT1,
DEPDC5, FTCD, MIR3148, PRDX1, RCSD1, TMEM131L, PRDX6, MIR3939, LRRC8D, DEFA6, CARD8, SH3TC1, GRTP1, RCN2, MLF1, F13A1, CEP250, CLDN24, ARHGAP4, MYLK-AS1, PPM1L, CD44, RAB9A, GON7, GLB1L,
FANCB, AK2, MIR933, EXD2, CLPTM1, NFE2L2, CRYBA2, HOXD4, LINC00261, AP1S3, HCG11, LINC00273, PDE8A, LOC100507564, LY6S-AS1, RFXANK, SAE1, GRM6, C16orf46, DYNLL2, PPM1M, APOBR, ATP6V1D, C10orf88, DNPH1,
CHORDC1, FZD8, MAGED1, PSIP1, KIF18A, MIR561, R3HCC1, CENPS, SKP1, BECN1, MUS81, PSMB8, MRFAP1, LIMD1, RPS23, MIR3188, BMP8A, MARK3, SERPINE2, CEP68, OR10J5, CXCR5, IARS2, IFIT1, NEK2,
PPIL6, DGKH, PPTC7, EIF4A1, BATF2, JRKL, DEPTOR, H4C12, POLR2C, PPP1R2C, LAMTOR2, KLHDC3, PLSCR3, ARHGAP12, PDCD1, NEDD4, LOC647323, S1PR1, ETHE1, AIRIM, INTU, RAB7A, ARL6IP1, KIF23, CYP2U1,
MZT2A, NPR2, NOL6, GCHFR, CMIP, DDRGK1, PEX11A, FUZ, LOC728743, MSL2, FABP6, PKN2, MIR3609, MIR3189, PPIC, ATG3, MIR320A, RIPK3, AGAP3, MTA1, SKP2, POP1, GTF2A2, B3GALT4, LTB4R,
NCLN, DIMT1, NALF1, DYNLL1, MYO9B, NFKB1, OGN, FAHD1, CASP8AP2, LINC01548, BLZF1, EIF2A, NAPG, MEX3D, MTCH2, PANK4, PRKAR1B, CDADC1, PITPNB, ATP6V1G2, MICAL2, IRAK1BP1, RNPEP, NDUFA11, LOC644145,
MIR5100, IRX6, ADAMTS12, RNF216P1, CABP1, RELA, CORO2A, SBF2, BRICD5, LTBP3, BAZ1B, NIPSNAP2, VCF1, AP1M1, BTN3A3, RNH1, MSH6, MMS22L, MCF2L2, NKX1-2, DARS2, LCORL, PAICS, MLH3, FAM20C,
ARHGAP15, COL16A1, PEPD, HTR5A, CES5AP1, PPP1R13L, LGALS7, ASIC2, LOC653712, HCST, LOC100133091, PRR14L, GPR18, ITIH4, LMAN2, PWP1, ARB2A, COA4, CDH7, GTF2F1, FTH1, PIEZO2, KIAA1586, CEP350, PROC,
KLHL38, EPB41L4A-AS1, PNOC, LIMD2, SLC13A3, MRTFB, NCAM2, ARPP19, MIR1245A, LRRC2, MIR4659B, LDLR, CLASP1, ATP5MF, ARV1, GPR34, MAGOHB, FLJ42102, KAT6A, GPALPP1, PMAIP1, RFX5, SC5D, RBM42, DHRS4,
KNSTRN, CBX4, CCDC12, CITED4, ICAM4, NCBP1, RMND1, ABI3, BUB1B, RCBTB1, KHDC1L, NUP88, PSMA8, CABLES1, MGLL, SH3BGRL3, RAB14, PDXDC1, FXYD6, ASPSCR1, COX6A2, CFAP221, KIF2A, LINS1, SETDB2,
TMEM277P, NAA15, EPSTI1, DIP2C, EP300, HSDL1, MIR1257, LOC100506469, NT5C3A, CH25H, PAOX, NMUR1, ITGB2, NARF, CALHM3, CDCA5, GSTZ1, INO80B, DNAJB1, HSCB, APH1B, MIR4278, C12orf57, C1R, PHF11,
DNAJC25, ANKRD37, APOA5, LOC284865, PLXNB3, NME2, KLHL6, NXF5, PIGG, KIF20A, PGCKA1, ACER2, PDE3A, HSPBP1, PTPA, FCHO1, MED14, BRD1, NSMCE3, FAM86EP, IRX2-DT, PGAM2, SCARNA13, OXSM, DZIP1L,
PPP1R13B, RBM10, KRT17, SHBG, LDHC, ANKHD1-EIF4EBP3, NIT2, RNPS1, SCRT1, CDH3, BEX4, ACOT11, NT5DC2, ABHD13, RPL4, C2orf15, HNRNPLL, MUCL1, EFNA1, CCDC24, ERICH4, C1QTNF3, MIR2110, CRHBP, CCDC112,
FIG4, PRECSIT, CFAP70, ESRP2, LOC554206, HUS1B, SLC12A8, PLAT, RP2, FAR1, RAET1G, LYPD3, ATG7, H1-3, NAPA, EXT1, HJURP, PLGRKT, ESR1, FRMD8, RWDD1, DPM2, IMPDH1, C2orf42, EPHA5,
MIRLET7B, S100A13, NOL8, AP2B1, PRKAG2, PRXL2A, RCHY1, MAP3K10, MAP3K1, CARD16, SAMD1, PJA2, EMG1, COTL1, DNAJB12, PRIMPOL, LRRC40, ART4, FTO, ENTR1, FKBP5, MRPL50, C15orf40, IFT122, CD70,
NEIL3, FGFBP1, GALNT14, HMGB1, RBL1, SLC16A6, CD68, GFPT1, LRRN4, GUK1, REM1, PIGL, TRMO, RAN, MTERF2, CCDC106, PLAA, PHYH, LRG1, ACTR3C, DOCK2, BTBD8, FCF1, PHB1, IDH1,
SLC66A2, PCED1A, SEPTIN2, RNF152, GNPDA1, SETD6, MESD, MIR4799, RRM2B, MIRLET7A2, AKR1E2, KRTAP5-2, BROX, PTPRM, ATP5MG, PGK2, DBF4, ELP4, CTU1, RPL12, ARHGEF10, HOXC9, HPS4, FSIP1, CARD14,
LOC100505795, CRLF3, ATP2A3, KRT7, LCN10, LRRC45, FBXO42, MTF2, FXYD3, HLA-E, PTER, LOC81691, CFAP141, PHKG2, FZD10, PLAU, KLHL21, MIMS1, RBAK, IL2RG, RCE1, FKBP8, MYL12B, PNKD, OCLN,
NEUROG2, ANO3, LOC100288846, KHK, FGF2, ECT2L, ISY1-RAB43, ALG1L1P, ASAH2B, MSANTD2, RAB11FIP1, OTOS, MAU2, PSMA5, COX7A2L, EIF4EBP1, IQCE, KCNH4, AAMP, S100A4, RPTOR, PLIN2, OCA2, C21orf91, MPND,
CTSD, CEP97, LY86, CCDC116, ATG9A, ALKBH7, AASS, SERTAD3, IP6K1, PLSCR5, ARCN1, NUP62, GEMIN6, CORO1B, PCDHGB3, MIR7-1, RAB11FIP2, GLYCTK, LGALS3BP, ANAPC7, HOXD3, HLTF, QARS, PYGO1, PPM1G,
EXOSC8, PDK4, MYBL2, MAP2K7, PABPC1L, SLAMF1, ACTA2, HAUS6, HAS2-AS1, NFKBIZ, RALA, MED8, C5AR1, LY9, FRG2C, IL15RA, HNRNPC, BOK-AS1, CYTIP, RAB27B, PEX13, MYPN, SACK1G, DIRAS2, FSTL3,
ADH1A, NFE2L1, DLEU7, GPR157, LAMTOR3, LOC100289511, SGMS1, ENDOD1, HMGCLL1, PTGES3, HGS, BRCA2, MIR3912, KLRG2, MAPKAP1, LOC100287944, METAP2, PPME1, LOC100130950, KCNT2, SEC22B, PDIA6, RPL26, PTCD3, MIR937,
ARF6, EWSAT1, CRTC3, SH2D5, PRR14, PINK1, GRID2, NPRL3, DLG2, GPR155, LRRK1, NBL1, DCPS, PTP4A1, COMMD3, MINDY3, FTCDNL1, RALGAPB, PHRF1, DIPK1B, SVBP, CDCA2, AP4B1, ADAM5, RASD1,
INSM2, DYNLRB1, LHFPL3, PFKM, RIC1, REEP6, SCAI, AKIRIN1, DCBLD1, ANKRD39, GRM8, DNAAF2, RNPC3, KCNQ5, ANKDD1A, ARHGAP19-SLIT1, ATP13A3, PFN4, PI4K2A, FNDC4, FBXO10, KLC3, DNAJC15, AHCTF1, C1orf115,
CANX, LOC286190, LCA5L, ARSJ, CFTR, SLC10A3, CTSA, GPR87, MIR4526, PRDM1, PPAN, MRPL36, SLC10A2, CIMIP5, COXFA4L2, MIR200C, BLK, MAP4K4, DNAJC25-GNG10, FGF1, CCDC78, GCM2, RNASEK, INA, SPMIP5,
MCM10, RAB4A, NES, LSM5, AASDH, PARPBP, PCDH18, NME1-NME2, MRPS16, CDHR2, CDHR5, LRIG3, CENPE, AKAP17A, OTX1, H2BC26, FHIP1A, AMZ2, IER5, LOC100288181, MRM1, PADI2, NEUROD1, RCN1, PPP6R1,
CSE1L, KDM4C, OSBP2, MGST1, MORC2, ATXN7, DNAL1, EXOSC9, PSMC2, FJX1, EEF1AKMT1, FOXG1, FOXM1, RAB17, MICAL3, NRROS, JADE2, LINC00471, RAB12, ARHGAP5-AS1, HPX, BCAT2, DOLK, HTR1E, RPS19,
CEP41, DTHD1, HPSE2, CYB5D2, KIF4A, H3C3, MLX, NAMPT, ID2, BIRC5, FRG1BP, N4BP1, ANKRD30BL, ACE2, MIR4429, CFL1P1, PRSS8, HARS2, HULC, AJUBA, PRDM2, MCRIP2, DNASE1L1, RAD23B, MIR3175,
ITPR3, ELK1, C1orf94, HAPLN3, COG2, GRAMD2B, ANO5, MED24, DDX60L, RBM43, NCAPG2, CHCHD6, GAL, RBMXL1, DHX57, MOB1B, RAB24, MFAP5, CCDC169-SOHLH2, EPRS1, RIPK4, GUSBP5, C10orf67, HAT1, SCRN3,
GBE1, HNRNPL, CCNI, PSMC3, CLGN, QKI, CCDC122, OSM, SGTA, PAIP1, TEPSIN, SBDS, ROMO1, MRPL51, ABCC1, RAB32, FRRS1, ARHGAP19, HAS2, NFAT5, SIRAL1, RGL2, EFCAB10, ENY2, HSH2D,
MICALL2, NGLY1, CSAG1, NPAT, POU6F1, PRR21, SLC16A1, MIR3193, DLEU2, NSFL1C, DGCR2, MITF, DNAJC27-AS1, KDM6A, HABP4, ENTREP3, ARHGAP42, DHX38, EXOG, CHRNB4, ENPP1, CFAP299, DLGAP1, FAXC, MORC4,
PARD3, MOV10, ALG14, GREB1, WDR97, DAAM1, HLA-DRB5, MIR4785, CXCL5, PLS3, CFAP298, PSME2, CLPTM1L, CEP78, LINC00574, HIC1, NPY5R, OXR1, FMC1, FGF19, KLHL36, SNORD138, EMC10, GART, RAD52,
KIAA0040, NRBF2, MEF2D, CRTC2, FGFBP2, RNU12, GSTO1, SART1, PEX10, PIK3R4, BASP1-AS1, LOC339874, MAPK9, ELAVL4, GMPPA, CDC42SE2, EGOT, ARF3, CARD19, SEL1L, GPA33, ARC, MCEE, R3HCC1L, ARHGEF6,
HSPBAP1, MUCL3, CCT8, NDUFA5, SHISA9, LAMTOR4, PAGE4, PA2G4, MYF6, RPL32P3, ASNSD1, CSPG4, CCPG1, NGFR, APOA1, GBA2, CDH23, SDC2, NLGN1, CHID1, ERCC1, COLGALT2, CALCB, FBXO44, ARIH1,
CATSPER2P1, MCOLN2, HSD11B1L, DSE, ARMC2, LURAP1L, AJM1, MRPL10, C18orf63, KAT14, ACTG1, CDK10, NCOA6, LRBA, PCBP1-AS1, SAP25, PLOD2, PPP6R3, MAP7D1, CNN3, CD69, OAT, ELP5, NSMCE2, GPATCH2L,
PNPLA6, AVL9, WASHC2A, MRPL17, ATP11B, C9orf40, FLJ30679, GALNT13, PON2, MIR1470, ITPKC, MIR210, METTL17, DEPDC7, CYTH1, MRPS18A, LOXHD1, LAPTM4A, KIF1B, NUDT5, LRIG2, ITGA1, CFAP20, MTHFD1L, DSN1,
LOC100128176, GGT7, SCAMP5, KCNK15, DRC10, REXO2, AGT, ABCG4, APPBP2, BEND4, OR5B12, GLG1, SLC14A2, DRAM2, CD53, CEBPZ, FGD3, POU2AF2, LOC100128164, SETD1B, PLOD1, MPP3, DUSP15, KLHL26, SASH3,
MRRF, ZNG1E, LAMA5, NSUN6, RNF170, C18orf54, FOS, PTGR1, CASP7, RBM38, FAM229B, GFRA4, SDCBP, GAREM1, POM121L2, CTBS, BOLA1, RFT1, NFS1, POP7, FRK, SKIDA1, LOC100506474, SCAP, JPT2,
GFI1, POFUT1, SGO1, ALKBH1, KIAA0930, ATP5MC3, HMGCL, LINC00161, LOC100505549, ETFDH, CHRNE, AGFG2, CFAP418, IGF2BP3, HSD17B11, PRPF38A, SIGMAR1, MFN2, MIR449B, B4GALT6, ASPHD1, LSM3, CELF1, SCN4B, PLPP2,
MTMR9, ATG4B, SERBP1, PHKB, GJB4, INSIG1, CHCHD3, MIR4722, PHF14, C6orf62, ADSL, RETREG2, DACT3, MACIR, SDF2, NME4, NDUFB6, GABPB2, SDAD1, NR1I3, RNF38, RHPN1-AS1, CEP164, COX7B2, FLVCR2,
S100A1, CKLF, RBM3, SNORD139, LOC400927, GDPD5, LDHAL6B, RPL41, ORMDL2, MAN1A1, RCCD1, NONO, HCFC1, LAMB2, ATP6V1B2, CYP4F2, CYB561A3, COBLL1, C10orf53, LAIR1, FBXW4, LOC401052, METTL4, PDE5A, PPIL4,
JOSD2, CTSS, POLR2H, JSRP1, RNF212, ASAH1, HDAC2, AHNAK, GUCY1B1, DDO, ART1, BEST4, ODF2, CIAO1, MIB1, RAB8B, RAB1A, HIGD2B, CYP27B1, SELL, SLC13A2, ERV3-1, CCDC57, GUCY1A1, CAB39,
CENPK, LRRTM1, IFNGR1, KCNQ3, CCDC154, CTAGE1, NDUFA8, COG5, MIMS2, PLCD1, MRPS18C, ACKR5, C1orf226, DIRC3, DDX11L2, EXD1, HYCC1, NECAB2, AGPAT1, LIME1, PNPLA7, TENT5C, H2BC14, LINC02210, CSNK1G1,
PPP3CA-DT, RELL1, HCN1, MAD2L1BP, FXYD5, MIR3065, KLHL32, HSPD1, BMP7, CTDP1, HK2, POR, HTR7P1, MRPL39, EXTL2, ARPC2, GALT, PPP1R35, RPL37, LAMC3, SGCB, GFOD1, AGPAT5, SHISA6, CDIP1,
FIGLA, MAFK, NEDD9, MIR4287, MAP1B, ARFGAP1, HVCN1, HIGD1A, AKTIP, EED, GAN, FASTKD2, H2AZ1, HOXA11, HNRNPUL2, CLDN23, LIN7C, CD24, RGS1, FCHSD1, PPIG, CALCOCO2, RAPGEF3, PIGZ, C16orf86,
MIER2, AKR1B1, APOE, POGZ, IL17RB, C18orf32, IL1R2, BET1L, MIR326, PSMC1, HAUS7, SEC61B, JAK3, HEMK1, MIR3918, NABP2, OR2B2, MIR3128, RPP25, FEM1A, LRP3, CLDN4, FAM193A, PITHD1, RAB3GAP1,
FGFR4, POLR2I, MIR4462, CALR3, CIPC, MIR130A, GYPC, DRAM1, CPZ, PIP4K2B, FSBP, SEMA3C, DENND2C, NR3C2, PARD3B, PLEKHA2, AGO1, FMNL2, DLX6, CFD, PLEKHA5, FBXO48, NME1, MIR4514, IKZF3,
ABHD4, HAMP, GPR35, RBM15, ZBED11, LY6G6F, SPACA9, LOC283731, ASB5, CXCL8, NEU1, ACSL1, RAB22A, PGM2, AKR1A1, HCCS, DEXI, CLEC2L, PFKFB2, KIDINS220, PRSS36, H2BC6, ARHGEF12, HEXIM2, FHIP1B,
KLC4, GALNT2, CERCAM, G6PC1, SLC16A10, DHX30, MED27, FBLL1, MAMDC4, IRGQ, CXCR3, SKOR1, MORN5, NCKAP5L, AP5S1, RPLP1, CBLB, C14orf132, HOXD13, RMDN3, IVNS1ABP, LINC02870, KCTD7, CIMAP1B, AGBL5,
ID3, HSD3B7, MIR3935, AOX1, LOC100130899, RTN3, CTNNBL1, CDRT15P3, GRHL2, NEFL, RAD9A, PAN3-AS1, PDHB, ATP1A1, PPIL2, ATP8B1, FOXA3, MIR663B, RECQL5, SH3KBP1, NUDCD1, GOSR2, PARVG, FGF22, CARS2,
PLPPR2, HMMR, CUL4B, GRM7, SHC1, RABGAP1, FOXP2, PARM1, PRSS35, HEY1, ROR1, FERMT1, RRS1, MRPL19, PLEKHG4, S100A10, HIF1AN, SEZ6, REPIN1, GPAM, LCMT2, PPP3R1, CTBP2, SLC33A2, S100A2,
DNAH9, ALG10, ARRB1, CCDC180, CPNE1, SEMA6A, PET100, H3C1, CAMTA1, RAVER1, MT2A, DUSP22, CCR5, AGO4, RAB20, ASB1, MAEL, TMEM250, FCRL1, PCOLCE2, MIR4683, APOC1, OTUB2, GUCY2EP, NID2,
IGFBP1, INPP5B, SEPTIN9, ARL2, PREPL, CHRNA5, GTF3C5, SLC16A11, FLCN, S100A5, PTPN1, DAP3, RAPGEF5, GLMN, INSL6, NMNAT2, GPR63, PANK1, KLF16, PLEKHB1, ATP2C1, SLAMF6, FABP4, RRAS, ATP5F1B,
MYO9A, CDS1, AUP1, OPRM1, HOMER1, SACK1D, MACROD1, RFFL, HHIPL2, GSTP1, DOCK8-AS1, CHURC1-FNTB, MOB3B, RPS10-NUDT3, CRK, SERAC1, MSTO1, PGLYRP1, KYAT1, HINT3, RPUSD4, FOXRED1, PFKFB4, CDH15, HKDC1,
DHRS12, MAF1, BAG3, PPP4R1L, ABCC10, KIFC2, FTH1P3, HS6ST1, PPARD, PEX26, C2orf81, EPM2A, GNPTAB, FNTB, PIGU, AGPS, MTRES1, PPP1R14D, LEFTY2, HLCS, RAB39B, NPC2, SH3GL1, IFT46, COQ2,
NUB1, RAC2, IGSF8, LOC100129917, RTN2, DYRK2, PLA2G6, PDP1, PARP2, CUL5, RASAL2, ADHFE1, WASHC4, PRMT6, CACTIN-AS1, FIRRM, CHSY3, IKBKG, GDF7, ASF1A, OTOF, GPC1, MUC17, CDKN2D, PFAS,
LOC440700, CT83, FBXO17, MIR4442, POLR1B, ATXN8OS, GPSM2, MSL3B, ADGRG5, RNF217-AS1, NEURL4, FBP1, AKAP12, PPP2R1B, NDUFA6, DHRS11, CTNNA1, TASL, PCOLCE, ODF2L, GSTT1, ABL2, METTL18, AHI1-DT, LOC729739,
MYO1F, COA3, PPP4R2, ABO, AP2A1, MIEF1, KCNH5, EIF2S1, MAPK13, RAC1, DHX33, IMMT, RNF43, MIPEP, GCH1, CHST14, CLEC16A, RBIS, SETX, GADD45G, IFIT2, SAMM50, LOC284632, RPRD2, LCP2,
CTH, RPL22L1, MMP17, CPA3, CTSF, HDDC3, PODXL2, FGF14, RGL3, SBNO2, RINT1, DHRS2, CPPED1, BCCIP, ZNF875, CUL9, BCS1L, IL2RB, OR51M1, PHF1, METTL5, CCDC85B, NKX2-3, PLAUR, PRRG1,
KCNJ5-AS1, FADS1, CHERP, GPR151, DAB2, MAP2K6, KANSL3, MRPL9, ITGB3, CPSF3, PKIA, CRBN, MTIF2, PLA2G4F, DUSP26, KCMF1, CRYZ, DSTN, MIR3202-2, MIR936, MIR4706, NDUFS4, IRAG1-AS1, NIFK, MARVELD2,
ALG3, PCNA-AS1, EPN3, ALCAM, PCCB, KCTD20, CRTAP, CRYBG2, MYO18A, LCOR, ANKRD34A, GK5, NUDT3, AMACR, SAMD15, PYGL, NBPF15, GALK2, MYCBP2, HTR1B, MUC1, CAMKV, PSMD5, CDV3, DMWD,
LRWD1, CREB1, SGK3, PLEKHG1, INPP5K, HOXA7, RTN4IP1, MCF2L, CEACAM6, MRPS11, SEPTIN8, ANKFY1, APLF, RTRAF, DCAKD, SEC62, AP4M1, LYPD6, BCL10, MTDH, PARD6B, CCL3, ENTREP1, RNF135, MIR99A,
GSX2, ACTL8, EXOSC5, CIRBP, ANKRD34B, RRM1, C8orf74, RB1, MYEOV, EIF5A2, POU4F2, ARID5A, ADORA2A, TENT2, MEX3C, SNHG29, CREM, BRSK2, DOK3, ARL2BP, IL1A, FLJ42351, EMSY, GPC6, BBC3,
CCDC43, HSPA1L, KMT2D, E2F2, DLST, SCMH1, GRIA1, RGS6, BORCS7-ASMT, PRR5L, FSHR, ARHGAP20, JAK2, DCP1A, ITSN1, DOCK6, MIR4736, GSAP, COMMD8, AMIGO1, METTL3, PLA2G3, HELT, EEF2K, MRPS15,
EIF2AK2, MIR4645, PRKAR2B, NPHP3, CDC25B, GIGYF2, MIR1225, RPL5, ATOH7, MIR19B1, H4C8, EME2, RETSAT, POM121, RXFP3, ELMOD2, EVC2, RIDA, LRRIQ3, ABHD8, PTBP2, EIF2D, IMMP1L, CCDC61, NPEPL1,
HOXD12, NR2F2, CYB5R2, ANAPC2, RPRM, LOC645434, CLPSL2, RC3H2, ADAM23, GPAA1, THAP12, PCLAF, EIF3L, TMT1A, POLK, CCNG1, EIF3A, SHC2, BNIP3L, BMP1, ANKK1, CFAP53, NIPSNAP1, ERRFI1, RNF167,
ABCE1, HSPB9, ACBD3, PRH1-PRR4, MYO1B, ATG13, B3GNT3, ANKRD26, RPL35, MGAT4A, PRDX3, EPDR1, MELK, GNAI2, MXD3, CTNNA3, LOC100506713, SF3A3, PRDX4, CACNA1D, HAO1, ASMTL-AS1, MIR4669, PROZ, EIF1AD,
NTAN1, HNRNPH3, RTTN, LPCAT2, RPL35A, RNF8, CSTF3, EVI5L, PAPSS2, AOC2, REX1BD, PLXNA3, LRCH3, BHMT, KCNN4, EFTUD2, RPL28, ICAM1, FABP3, MIR374A, PNKP, CPSF6, ID1, E2F3, MKRN1,
DHRSX, D2HGDH, RPL27, DSCR9, CALCRL, MTMR4, CSNK1D, NEXN, MAP2K4, ATP5F1C, KIAA0753, PDGFD, SCARNA16, KDM8, EEF1G, G0S2, SBNO1, FSD2, PLPP7, CCL24, OR2S2, MORF4L2, DIDO1, SCML1, LOC100507217,
CLUL1, IL40, HIKESHI, POC1A, POLR2M, FKBP4, DYSF, APOL2, RRM2, NRSN2, EFR3A, DIS3, NGEF, KLHL24, CDO1, MZT1, CTNNA2, COPS8, ACBD5, SELENOK, CDCP1, SCRIB, SDC1, BNIPL, FAM3C,
PTPRR, CSKMT, BCL2L2-PABPN1, MTRF1, FBXO2, PEX2, CHCHD5, NDUFB3, BCORL1, FAM227B, DPCD, GJC3, NOTCH3, RAB33A, PTPRCAP, NUP205, RRP9, CDK13, HAUS8, MIR4657, H4C5, MGC12916, GABRD, ENTPD4, SPINDOC,
RBM17, NR2C1, HOXD10, GALE, CIMAP3, FLJ37035, CEND1, ALDH5A1, GPATCH2, ORC1, GSDME, COX7A2, PDZRN3, CFAP52, RTF2, GRIA4, CDKN2AIP, MIR146B, LBR, HOOK1, CASZ1, LMAN1, RNF139, HSD17B10, KANK1,
GPRIN2, CCSER2, PAK6-AS1, LOC286189, LMCD1, MTIF3, CCDC66, MIR658, LOC284837, POC5, RSRC1, FAM222A, RPP40, SENP8, FAM221B, H1-10, GUCA2A, MAMLD1, OR4S1, RRP8, ECHDC2, MIR34C, SKAP2, MIR499B, PES1,
POLRMT, LINC00612, MTMR8, ARMC10, ELMOD3, MARCHF6, LMNTD1, HAPLN2, PPFIA3, CRY1, LOC728084, H2AJ, HRAS, MYCN, FABP1, CAPS2, SH2D6, ABCB8, NR1H4, RAPSN, KAZALD1, DUS1L, PLEKHG3, CDKN2C, PLK5,
DNAI7, MATR3, GOLGA7, RBMS3, DDX39A, RELCH, SCN4A, ATF5, RBPJ, SIRAL2, JRK, PPP1R1B, CEACAM1, DGKG, POP4, PDIA3, DLX2, SFN, ACP2, CALM3, SLC17A9, INO80D, MIR4471, GNG11, ASPM,
CNST, KIRREL3-AS3, HSPA9, OAS1, SIGLEC17P, PYCR1, ATP10D, LAPTM5, GTF2H3, NRN1, APAF1, MYO5C, PLAC1, MRPS12, NUSAP1, MSRB1, CCDC107, C4orf46, SEPHS1, KDF1, PATZ1, MECOM, CCDC32, BCAS2, LOC100289361,
CC2D1B, DBR1, FAM3A, TRIR, PLEKHM3, SETD2, NOL12, SERPINB1, PROCA1, RFX3, LENG8, SLC17A2, PIWIL2, ECHS1, ORC6, MIR30B, C11orf58, EVPL, RAB13, KYNU, CEP85, ATPAF1, RBM33, FBXO38, MIR600,
CDON, KCNJ3, HYOU1, ANTXR2, SHISAL2B, PLIN4, AIFM1, M1AP, KIF26A, KIFAP3, OR6T1, RSPO4, GDF15, RPL21, MTHFD2, AMH, NFRKB, ALG12, FIBP, ANKRD35, IFT22, DCLRE1C, PBX4, HSPB3, KCNH1,
MIR1281, ADAM22, CEP72, FAM111A, ME3, PHGDH, CCL25, PMM2, DHH, ETNK1, LAGE3, ATRIP, CEP170B, RAI1, FTX, SIPA1L1, RPL13AP20, LOC100630923, C2orf68, PER1, HECA, RNF19A, FAAP100, HSPA2, ARMC6,
CD9, PLEKHA4, CCDC124, RPL32, RBM22, PGP, LIPT1, MIR30C1, PXT1, ORAI3, F11R, RB1CC1, RAP1A, OPRL1, PDE2A, LOC100132891, LACTB2, IFT74, JPT1, PRIM1, EPHA2, ALDOA, SLC10A7, PTGS2, COL4A3,
B4GALT7, HIRA, CCAR2, MCRIP1, RMP64, PTDSS2, E4F1, PRAME, SCP2, CERK, CDC37, MIR339, CACNB3, DGCR6L, RFC5, DUOX2, LZTFL1, KNDC1, FAM217B, LRRC4, LOC100132111, FBXL6, MTHFD1, PLEKHA7, PAX5,
INCA1, RESF1, CTCF, LOC100129034, ADORA2B, IQCC, MRPL11, NEK6, NKD2, OGDHL, CIT, RBM45, PSTPIP1, RPS6KL1, CBLN1, BEST1, SCAMP2, PRR15L, RGS9, DNAJC18, SERPINH1, RSRC2, SCD5, DNAJC2, FUCA2,
EXTL3, RASSF6, MVB12B, C4BPB, PTK6, SARNP, MAP4K1, LEMD3, H1-1, ACTL10, ANKRD13D, PPP1R3D, DNAJC30, MAL, MYO10, NEU4, MIR1538, CFAP77, PRKCA, MCPH1, CDX2, BLNK, PSMD4, ARL14, CLCN5,
DIXDC1, PAFAH1B2, LRFN2, MAN1A2, CILK1, LRP12, GEMIN5, HCK, LAS1L, MIR4690, DORIP1, RREB1, ERBIN, ISL2, H2AC13, GARIN5A, IFRD1, NHLH2, PUS7, CNEP1R1, SFMBT1, MIR3936, C6orf120, GTF2E1, PIAS2,
MIR4716, GOSR1, CDC42EP3, ADIG, NR1D2, DHFR2, C9orf163, BAIAP2L1, FIBCD1, N4BP2L2, NOM1, LOC283710, PANX1, MIR657, ENKUR, NARS2, MIR3143, REC8, LOC100289230, RAB11B, ANKRD24, NMRK1, FASTKD1, BEND3, ASCL4,
IFNAR2, CAPZA2, MBD3L1, MUL1, SLC17A6, NEBL, PLSCR4, SGSH, DNAJC19, IGSF23, KCTD11, ATP6V1H, RNASE4, PTPRG, SEM1, DEFB132, CLDN25, FAH, CKS2, NPTX2, KNG1, GATD3, DBIL5P, ATP5PF, IFT27,
IFRD2, GGNBP1, HMSD, PRMT7, ATXN7L3, ARL3, FAM169BP, HSF1, SCLY, CDKN2A-AS1, IFI6, DDX27, LMOD1, FRYL, LFNG, FYTTD1, PPP1R10, LOC643441, DOP1A, PPP2R5D, MEDAG, NHEJ1, MYO1D, RAF1, GSTA3,
RALGAPA1, KHDC1, PBXIP1, CASC15, CDK6, HDDC2, MIR4661, PLD4, KATNB1, MIR29C, G2E3, MPI, ERO1A, CLNK, GLS, MEGF9, CEACAM8, LASP1, PGRMC2, CUL7, CSNK1A1L, DDIT3, KIFC3, NRADDP, MIR4663,
NDUFAF3, NPTX1, ADAMTS17, NUCB1, NRG4, AHR, MXD4, PDCD1LG2, MIF, CFAP58, SIT1, SEC22A, HYAL2, PFN3, MIR3154, RAB2B, CNOT11, MTCH1, COX18, PEA15, RAB38, NDUFAF2, ATP8B5P, GNAT1, HECTD4,
CHD1, LONP1, RABAC1, MRGPRE, ADAR, MAPK8, EAPP, SAP18, AARD, CHD9, ITGB1, H2AC20, CNTD1, RASL11B, KLF4, NSUN5, RNF5P1, MED13L, NF2, CHAF1A, MKKS, KCTD17, LRP10, RXRA, CDAN1,
PLEKHG6, POLR2L, PLPP4, ARRDC4, PPP5C, LRP5, MAP1LC3B2, DLG1, DTNB, ASAP2, RTN4R, ABLIM3, MED26, FBXW8, MIR3178, DKFZP434J0226, CDK5RAP1, HSD17B12, FABP9, RGS2, CHAC2, TENT4B, RAB4B-EGLN2, CRADD, BATF3,
PPA1, PPP2R1A, DDIAS, BRAT1, PRR5, H2BC8, B3GALT6, CLK1, ADISSP, HTRA4, FBXO43, B4GALT1, ALKBH4, PTBP3, MAP2K5, JAZF1-AS1, CHMP5, ANKRD10, ANKRD1, LRRC8B, GDAP2, SH2D4A, CCNH, NKAIN1, AGFG1,
CCDC138, HDHD5-AS1, FOXP4, FAM167B, HERC6, HMGA2, FAM184B, RAD21, FDPS, ADAM9, ENOX2, RNASEL, INTS4, RBBP8, GATD1, COPS2, BMI1, CYP7B1, CEP15, DHX40, PSG6, MIR4649, PTS, DRD1, MIR23A,
LOC646471, PADI6, DCUN1D2, PDCL, RGS19, RPL14, NDUFA3, CYREN, PHF8, ADAMTS7, ACSL3, PIM1, PAXX, DNAJC22, AMT, GLT8D1, LTB4R2, GCDH, CAMK2G, MRPL49, DNAAF8, ENOSF1, MARCHF5, SERPINB5, C12orf43,
DBN1, PCNP, EREG, MED20, FGD2, CCNF, LENG9, PHF13, TLCD3B, ENTPD7, ABRAXAS1, PLK3, DCHS1, PARP4, METTL26, POLA1, MIX23, KCNA2, GSTA4, CHN1, PSMG2, EFNB2, CDC20, NHLRC4, KCNJ4,
AXDND1, LAMP3, NPHP3-ACAD11, COMMD6, GTF3C1, G3BP1, SF3A2, CDC14A, B3GLCT, MOBP, IDH3G, NPY2R, RAB4B, RCC2, ANKS3, PAXBP1-AS1, AAR2, CYP4V2, NFYC, EME1, ARHGAP21, GMDS, MBTPS1, DRC9, SCPEP1,
PKMYT1, FAM111B, BCAS4, NCOA3, ANXA5, C1orf52, FST, MON1A, NEURL1, ARPC3, ATP5PO, PPP2R5A, ITGAE, MET, FNTA, SEPHS2, MIR4453, MCM8, CAMKMT, MAB21L3, CPNE8, HEG1, LOC100270746, CKS1B, KPNA7,
C9orf85, NKTR, MIR29A, ARAP1, DGKQ, ACSS2, APOC4, KLF15, C1QL1, PCDH17, FOSL1, MFAP1, PODXL, ARFGAP3, HBEGF, ACOXL, C1GALT1, ATP6V1G1, LRAT, F11, DNASE2, CAPRIN2, PXMP4, MGC45800, REG3G,
SLC66A3, FLII, GBP2, PPP1CB, ANKRD46, EIF3K, NOL7, GPAT4, NPM3, EXO5, FAM221A, NDFIP1, MIR4515, HMCES, MIR3913-2, POLR3H, GUCY2C, CLMB, HLX, MYB, IL6R, LETM1, LY6E-DT, USF3, RBM12,
AZIN1, NAA25, ABHD5, ACAD8, DPH2, INTS1, RPPH1, LOC339529, DUS2, COX4I1, LOC100130093, RPS26, RPGRIP1L, KTN1, DUS4L, SEC24B, CTTNBP2NL, BIN1, OXTR, BLCAP, APBB1IP, FAM76B, FGD4, INVS, FAAP20,
C17orf75, NDUFAB1, DDX28, ALAD, C22orf39, ANKRD44, FLJ36000, MED18, ZNG1C, ERP29, ADCK1, DENND4B, LCLAT1, PPWD1, ALDH1B1, ANKRD13A, ANKRD13C-DT, LOC100128531, IMPACT, MAPK8IP3, IFT140, NSUN4, CLTA, MGST2, HS1BP3,
C9orf72, DUSP13B, MTSS1, COMT, KYAT3, GPC4, HUNK, NDUFC1, H4C11, CCDC170, PPIA, DHX58, P2RX4, PYROXD2, CEBPG, LOC391322, NUP214, DAG1, DOLPP1, ACO2, LGALSL, RBFOX2, ABHD1, GLIPR1L2, GALNT6,
KBTBD7, IL17RC, MAN2B1, ARF1, DNAAF9, MIGA2, MIR132, PPM1H, RAD9B, PWWP2A, LOC339593, ZNF473CR

Link: http://www.ncbi.nlm.nih.gov/gene/7392
